microRNA set: WP1299 ErbB signaling pathway
Species: Rattus norvegicus
Database: miEAA, miRWalk Pathways mature

microRNAs (6):
- rno-let-7a-5p
- rno-miR-18a-5p
- rno-miR-208a-3p
- rno-miR-221-3p
- rno-miR-222-3p
- rno-miR-290
